Organism: Homo sapiens
Source: MSigDB 2026.2.Hs, GO biological process

Members (1098):
UBE2U, ECPAS, PEX12, CALR, PSMD12, PSMC5, MTOR, KDM2A, CMA1, CUL9, UBXN10, WFS1, DCAF12, XBP1, ABHD17B, IFNG, MAGEC2, FAF2, USP17L24, PSMD2, MARCHF2, ARAF, ZNRF2, GET4, PSMB4,
RCN3, RPS7, FHIT, ANAPC10, SULF1, RAB40A, DERL2, AMER1, MAN1C1, KLHL24, SNF8, CAMLG, EZR, RILP, GPC1, ASB16, ALAD, IL1B, PJA2, VPS37D, TIMP2, HTRA2, ANXA2, NOTCH1, EGF,
RBCK1, KLHL14, FAM8A1, TOPORS, ZNF598, FBXO15, CSNK2A3, WNT5A, ATE1, TPP1, LRP2, PSMA1, LYPLA1, CSNK2B, KLHL22, FMN2, PRKACA, ADRA2A, FBXO16, CHEK2, TBL1X, RACK1, ENC1, KLHL4, TRIM45,
CSNK2A2, CST7, RCHY1, GID8, FBXL21P, VGLL4, SMAD7, RNF144B, RPS27A, OSBPL7, CEACAM1, NEU2, NDUFA13, UBE3A, ERCC8, MAN2B2, RNF8, TMUB1, DESI1, KBTBD12, PRAMEF11, LONP1, SIAH1, CTSO, PRAMEF14,
RNF7, GABARAPL2, BARD1, ROCK1, CD81, SEL1L2, PSMB11, FBXO17, PCNP, CTNNB1, TMX1, CUL4B, PAQR3, FBXL5, ASCC2, OAZ3, PSMB5, CHMP2B, SEL1L, CUL2, CTSW, ZFAND2B, TLK2, ADAMTS12, ATP5IF1,
STK33, ZNRD2, UBE2G2, DNAJB9, CTRL, CUL4A, FBXW2, LDLR, KLHL8, USP33, ECRG4, FBXO33, FBXL16, FBXL4, UBE2I, NOTUM, CBL, HSPA8, PSMC1, MARCHF7, KBTBD4, PSMD8, RDX, UBE2L6, ARIH1,
UBXN6, VCPKMT, ANAPC2, UBL7, UBD, HECW1, GZMB, PSMB2, PCBP2, DAB2, PRAMEF9, APOE, PRAMEF8, HMGCR, WDR81, PABIR2, RBBP6, UFL1, QRICH2, ADAMTS20, MIB1, RMND5B, UBR1, UBE2R2, HEXA,
PIN1, SMAD3, BIRC2, PLK2, PSMA7, SOCS2, SEC22B, TRIB1, PSMB9, MALT1, ADAM8, RFFL, MAN2B1, CNOT4, ARMC8, FOXO1, DDRGK1, IDUA, NSF, OMA1, SPSB3, NEDD4, CPA2, KAT5, TRIM24,
RAD23B, CLU, ANKZF1, COP1, UBE2E1, VPS13A, ANAPC7, ASB11, UBE2K, NFE2L2, KLHL21, RIC1, BAG2, VCP, HSPA1B, UBXN1, TNFRSF1B, STAM2, MDM4, ANAPC13, CYP51A1, LONP2, HEXB, ASB7, TRIM40,
LAMP2, RNF43, JKAMP, RPL5, MAD2L1, RNF19A, LZTR1, BAG3, HERC5, PSMC4, AMN1, HAMP, PSMD10, RNF186, HPSE2, AGAP2, GIPC1, BAG6, SNRNP70, TIPARP, RNF115, CLN5, EGFR, FBXO36, FBXO44,
CDC34, PRAME, TRIM48, LRRC75A, BNIP3, SNX3, LAMP3, RSPRY1, RNFT1, GPX1, HFE, LATS1, KCNE2, RGP1, BLOC1S2, DCAF1, PABIR3, PSME3, PANO1, GLMN, NUDT15, CST3, CSNK2A1, MKRN2, ZRANB1,
AREL1, RNF166, CLN6, CAPN2, SORL1, TAF9, KLHL32, HSPA1A, FBXO39, PISD, KLHL18, SNX9, PSMD1, FBXO48, NHLRC3, DENND3, PSMD13, TRIM58, NEMF, TRIP12, PPP1R11, UBXN2B, KLHDC10, PRAMEF12, UBE2L5,
ANAPC15, PCYOX1L, UBAP1L, HDAC6, SNCA, UBQLN3, PTK2, CCDC47, NOP53, TMEM259, CUL7, RC3H2, BRSK2, SPSB2, MGAT3, PSMB8, PSMD14, WWP1, UBE4A, PPEF1, KLHL41, NGLY1, LRSAM1, TMEM126A, USP7,
RHBDF1, NOS2, IL17RA, UBXN8, KLHL15, KLHL20, KLHL6, EIF3H, WDR20, FBXO8, TBX21, CDC26, PSME3IP1, FOXF2, RNF14, PCYOX1, YPEL5, PIAS1, UBQLN2, PRAMEF19, KLHL17, VPS28, ASCC3, ERLEC1, RNF123,
RNF181, PSMB10, MVB12A, STUB1, MIR128-1, TRIB3, RNF19B, PRAMEF22, VMA12, SH3RF2, ANAPC11, RNF40, NSFL1C, PLK3, PRMT6, FBXO22, GID4, AZIN1, ZDHHC2, PTK2B, SET, RNF41, PSMB3, VPS35, PSMA6,
RIOK3, TRIM26, ISG15, SEM1, SNX1, LMO7, HERC4, IRGQ, KCTD6, RPL11, SAYSD1, FBXO10, CHFR, NEU4, IL10, ATP13A2, TOLLIP, NRDC, PDCL3, KAT2B, CDK1, PSMC2, ANAPC1, SNX12, HSP90B1,
USP26, MAP1A, PSMF1, UBE2D4, KIF12, FZR1, AMBP, FBXO27, ARK2N, ERLIN1, KBTBD7, DAOA, AMFR, PRAMEF7, VPS4A, SUMO1, BCAP29, SPATA18, NDFIP2, CRBN, PGPEP1, SELENOS, ANKRD9, TIMP4, HPSE,
PTPN3, PEX10, CAV1, CDKN1B, HACE1, PSME2, PARK7, VIP, RNF26, KAT2A, CANX, MAGEA2, DAB2IP, PTPN23, TNFAIP1, HSP90AB1, CSNK1D, RHOBTB2, ASB15, CHMP5, TSPAN15, PPP2R3A, TRIM72, UBQLN4, FBXO28,
TMEM67, DET1, RNF145, DTX3L, MMP12, PMAIP1, RNF10, NCCRP1, GBA1, CAV3, SPOP, TRAF7, DNAJC10, ASPSCR1, PRAMEF26, CASP3, RYBP, RAB12, EEF1A1, ACR, F8A3, ASB18, USP28, RNF146, N4BP1,
UBR4, PLAA, STYX, NKD1, KCTD10, PSEN1, ERLIN2, PRAMEF20, TGFB1I1, MMP2, ADAM10, TF, PRAMEF33, RMND5A, NAGLU, ADGRB1, RNF103, RNF128, CHMP1B, GNA12, DCST1, OXA1L, CBLC, GABARAP, UBL4A,
DDIT3, FBXL19, CDK5RAP3, KBTBD2, FMR1, USP9X, UBXN4, PSMA4, VPS36, RNF11, ASB5, SGSH, AMBRA1, HUWE1, RNF217, CCAR2, DCAF13, UBE2B, DPP7, BTRC, USP38, SIRT6, CHMP4BP1, SIAH3, NPLOC4,
KLHDC3, RNF213, ZNF574, ARRB1, FBXL18, FBXO30, RNF125, SULF2, SGTA, USP44, FBXO41, VPS37A, PSMD4, USP14, ASB9, OTUD7B, KCTD21, ELOB, TBL1XR1, AXIN2, LGMN, TRIM31, PHB1, RNF167, RNF121,
CENATAC, KLHL10, PSME4, WAC, TRAF4, PABIR1, TMF1, PSMD9, CUL5, TIMP3, TMEM9, SEC61B, CDC16, PRSS16, SOCS4, UBE2S, FBXO31, CCDC22, SMURF1, FBXW10, CHMP6, FBXL15, UBE2D2, CTSB, CREBRF,
ZFAND2A, FBXO24, PSMA8, LRRC58, CACUL1, GPC3, UBR3, L3MBTL3, CHMP3, PCSK5, XPO1, RANBP10, PRICKLE1, CDC20B, AXIN1, CASP8, KLHL5, FBXO25, FBXO32, FBXL14, ARIH2, RPL23, UBE2W, RNF126, TNF,
GUSB, LTN1, FAU, SH3BGRL, PRAMEF1, SPOPL, OAZ2, UCHL3, HECTD1, RPGR, FBXO40, MAN1A2, FBXO43, IVNS1ABP, ARRB2, SNX5, UFSP2, PRKN, FBH1, LAPTM5, HGSNAT, TMEM129, KLHL42, MDM2, KLF1,
TRIM2, PRAMEF4, ZNF268, KLHL3, RNF151, MAGEA2B, RAB40B, PINK1, TNFAIP3, TRIM21, UBQLNL, GAN, YME1L1, IDE, SUMO2, TTC36, UBA52, MSN, NDFIP1, ATF6, ABHD10, KLHL36, IFI27, ADAM9, MKLN1,
KBTBD13, F8A1, DERL1, FBXO4, RBX1, HM13, SKP1, TRIM28, UBAC1, ARHGAP5-AS1, RNF216, TRIM39, PRAMEF17, STX5, PRAMEF27, GLB1, CHMP7, PSMA2, TRIM3, RAB7A, CTSA, UBR7, NUPR1, RHOBTB3, PSMB7,
NELL1, BMAL1, CHMP2A, RNF185, UHRF1, GSK3B, CALR3, UBE3B, DMWD, C4BPB, HIPK2, LAPTM4B, CUL3, FBXO9, CTSH, HSPA5, APC, MIR181B1, WDR26, KLHL31, RNF180, FBXO6, HSP90AA1, TCF25, NQO1,
CDH1, RNF6, DCAF11, FOXRED2, TMTC3, DNAJB2, KCTD17, RANBP9, HGS, CDC20, UFD1, HYAL1, ABCA2, RNFT2, ZNRF1, TSPAN5, APOC2, EGLN2, TREM2, KLHL12, MYLIP, RNF34, ZNRF4, ZNRF3, RNF144A,
FBXW11, HECW2, BTK, ATG7, FBXO2, CLOCK, C4BPA, CLN3, SIRT2, HERC2, BFAR, TRPC4AP, UBE2C, KLHL11, MMP3, LRRK2, CASP7, PRAMEF10, KBTBD8, PRAMEF5, VPS4B, MIDN, KCMF1, FBXW12, ODC1,
CDC27, CSNK1E, ELANE, PDLIM2, PSMB6, RNF168, TRIM25, WDR77, CTSL, RNF4, HSPBP1, AZIN2, CUL1, FBXW4, PSMD11, CEBPA, ANAPC4, UBXN11, CLPP, KBTBD6, INS, SOCS6, WWP2, MAD2L2, MTA1,
RFPL1, ELOC, UBE3D, CTSC, NEDD4L, CDC23, DDI2, SGSM3, TRIM36, ARMC5, USE1, ATRAID, RHBDD1, TTC3, KLHL35, GALNS, RHBDD2, CDK2, MME, SQSTM1, PELI1, MAPK9, FBXO11, NHLRC1, STT3B,
SACK1D, OTUD7A, SLC6A7, SH3D19, TRIM71, TIMP1, APPBP2, UBA1, KDM2B, RNF25, DTX2, VPS37B, PSMD3, PJA1, RNF5, TSG101, KLHDC1, SIK2, SERPINB12, DTX4, UBXN7, KLHL1, KLHL28, AKIRIN2, NUB1,
PML, CSNK1A1, FBXL12, FEM1B, SF3B3, ZYG11B, UBE2H, MAN1A1, PSMB1, FEM1C, FBXO47, PLK1, DDA1, KBTBD3, PRAMEF18, PHF20L1, LNX1, USP19, HERPUD1, MAGEF1, WDR91, UBR2, PYHIN1, PRAMEF6, FBXW5,
UBQLN1, KLHL26, CELA2B, LONRF2, OGA, CPA1, FBXW9, ITCH, STAM, DDB1, EDEM1, GZMA, UBR5, CLGN, CAPN3, RC3H1, KCTD13, FBXO3, PKD1, ZSWIM8, CBFA2T3, UBE3C, DNAAF4, SYVN1, SIAH2,
RAD23A, IRAK3, FBXL3, VHL, CHMP1A, UBE2G1, PRAMEF13, GSK3A, FBXO34, CTSF, AUP1, UBE4B, MARCHF6, ADRM1, TAF1, BCAP31, CTSZ, FBXW7, NTAN1, UTP25, KIF14, UBE2J1, COPS3, KCTD2, SIRT1,
HYAL4, KLHL25, KLHL7, RNF111, SOCS5, FBXL17, F8A2, PPP2R5C, BNIP3L, CDKN2A, RNF20, ABHD17A, KLHDC2, ASB2, ADAMTS7, APP, FBXO7, PSMA3, KLHL38, UBAC2, TRIM13, ARRDC1, UCHL1, MVB12B, PRAMEF15,
ABHD17C, UBAP1, FAP, CLPX, SVIP, FBXW8, FBXO46, GGA3, UBE2J2, PLBD1, CHMP4C, CHMP4B, VPS25, PITRM1, KEAP1, MANBA, USP13, ZNF418, TRIB2, FBXO38, ADAMTS13, USP25, DACT1, PCSK9, IKBKG,
KLHL34, TNFSF12, YOD1, UCHL5, ECSCR, AQP11, MMP14, PTEN, EDEM3, PRPF19, HERC3, IDS, FLNA, CCNF, PSME1, DDI1, FBXL22, PACSIN3, DMAC2, CELA2A, SPSB4, PSMA5, FBXO45, NR1D1, CCDC6,
DERL3, CTSV, FBXL7, SHARPIN, CTSD, UBE2D1, FBXL13, TOM1L1, CPN1, CBX4, VPS37C, AKT1, DTX3, TCIRG1, USP5, KLHL30, SMAD4, CTSK, PSMD7, FBXO21, OGT, CLN8, DTX1, AGAP3, ANAPC16,
TRIM9, PRKCG, BAG5, SLC6A17, SOX17, COMMD1, LRP1, RNF175, MAEA, BBS7, FURIN, SKP2, ZER1, KLHL29, RNF122, RNF187, KLHL9, ANAPC5, DTL, CTSS, SMURF2, ANKIB1, PSMD6, KLHL2, HERC6,
TRIM32, ATXN3L, CHMP4A, FEM1A, USP8, PRAMEF25, OPHN1, RLIM, NEURL3, SOCS7, EEF1A2, FAF1, MAN1B1, PPT1, SNX33, OAZ1, SPSB1, NKD2, RNF139, RAB40C, MARCHF8, FBXL8, ASB1, DVL1, CCIN,
UBA6, AFG1L, FBXL2, ARSB, ATXN3, LIAT1, IPP, UBE2L3, RNF114, MYCBP2, TRIP4, KLHL40, FBXL6, BAP1, KLHL13, GNS, UBC, UBE2A, AFG3L2, APC2, PRAMEF2, DNAJB12, UBXN2A, AFG2B, PSMC6,
FBXL20, FBXO42, KLHL23, GFAP, PSMC3, EDEM2, UBE2N, VPS11, HECTD3, VMA22, TSPAN17, OS9, TOR1A, SMAD6, UBE2D3, USP17L6P, FBXO5, KCTD5, NEDD8, UBB, ADAMTS4, TMUB2, ATG5

Gene set: GOBP_PROTEIN_CATABOLIC_PROCESS
protein catabolic process
Exact source: GO:0030163
